Relations of Homo sapiens CLCN5 in curated interaction databases, through Pathway Commons

CLCN5 interacts with APPL2 (BioGRID) [PMID 33961781]; BAG3 (BioGRID) [PMID 23824909]; CFL1 (HPRD) [PMID 12904289]; CLCN3 (BioGRID) [PMID 33961781]; CREB3 (IntAct) [PMID 25910212]; EGFR (BioGRID) [PMID 24780295]; FEM1A (BioGRID) [PMID 33961781]; KIF3B (IntAct) [PMID 19940036]; LGALS3 (BioGRID) [PMID 33961781]; LGALS8 (IntAct/BioGRID) [PMID 26186194, 28514442, 33961781]; LGALS9B (BioGRID) [PMID 33961781]; MAGI1 (HPRD) [PMID 9169421]; NTRK1 (BioGRID) [PMID 25921289]; RAB7A (BioGRID) [PMID 35271311]; TMEM9 (BioGRID) [PMID 33961781]; TMEM9B (IntAct/BioGRID) [PMID 28514442, 33961781]; VIRMA (BioGRID) [PMID 29507755]; VTI1A (BioGRID) [PMID 35271311]; WWP1 (HPRD) [PMID 9169421]; WWP2 (HPRD) [PMID 9169421].